tau
Homo sapiens, Harmonizome dataset Phosphosite Textmining Biological Term Annotations

Set type: biological term
Association: protein-biological term associations by occurrence of biological term in abstracts of publications describing phosphosite on protein
Measurement: association by text-mining

Genes (56):
- APP (amyloid beta precursor protein)
- RPS6 (ribosomal protein S6)
- PPP2CA (protein phosphatase 2 catalytic subunit alpha)
- PINK1 (PTEN induced kinase 1)
- SYN1 (synapsin I)
- MAPKAPK2 (MAPK activated protein kinase 2)
- MAPK8 (mitogen-activated protein kinase 8)
- APOE (apolipoprotein E)
- CREM (cAMP responsive element modulator)
- MARK1 (microtubule affinity regulating kinase 1)
- MAPT (microtubule associated protein tau)
- TSC2 (TSC complex subunit 2)
- MAPK14 (mitogen-activated protein kinase 14)
- PIN1 (peptidylprolyl cis/trans isomerase, NIMA-interacting 1)
- TP53 (tumor protein p53)
- YWHAB (tyrosine 3-monooxygenase/tryptophan 5-monooxygenase activation protein beta)
- GSK3B (glycogen synthase kinase 3 beta)
- DAB1 (DAB adaptor protein 1)
- DPYSL3 (dihydropyrimidinase like 3)
- CSNK1A1 (casein kinase 1 alpha 1)
- PXN (paxillin)
- MAP1B (microtubule associated protein 1B)
- TH (tyrosine hydroxylase)
- GSK3A (glycogen synthase kinase 3 alpha)
- SPAG5 (sperm associated antigen 5)
- BASP1 (brain abundant membrane attached signal protein 1)
- DPYSL2 (dihydropyrimidinase like 2)
- CREB1 (cAMP responsive element binding protein 1)
- TNNI3 (troponin I3, cardiac type)
- EIF2B5 (eukaryotic translation initiation factor 2B subunit epsilon)
- BCL2L12 (BCL2 like 12)
- AKT1 (AKT serine/threonine kinase 1)
- RCAN1 (regulator of calcineurin 1)
- APBB1 (amyloid beta precursor protein binding family B member 1)
- SET (SET nuclear proto-oncogene)
- KCNQ1 (potassium voltage-gated channel subfamily Q member 1)
- SRC (SRC proto-oncogene, non-receptor tyrosine kinase)
- PTK2 (protein tyrosine kinase 2)
- PRKAA2 (protein kinase AMP-activated catalytic subunit alpha 2)
- KCNK18 (potassium two pore domain channel subfamily K member 18)
- SRSF1 (serine and arginine rich splicing factor 1)
- MARK2 (microtubule affinity regulating kinase 2)
- RYR2 (ryanodine receptor 2)
- CAMK2D (calcium/calmodulin dependent protein kinase II delta)
- MAP2 (microtubule associated protein 2)
- PER2 (period circadian regulator 2)
- MAPK1 (mitogen-activated protein kinase 1)
- SGK1 (serum/glucocorticoid regulated kinase 1)
- RPS6KB1 (ribosomal protein S6 kinase B1)
- MAPK3 (mitogen-activated protein kinase 3)
- PLN (phospholamban)
- CDK5 (cyclin dependent kinase 5)
- MAP4 (microtubule associated protein 4)
- YWHAZ (tyrosine 3-monooxygenase/tryptophan 5-monooxygenase activation protein zeta)
- PTEN (phosphatase and tensin homolog)
- YWHAQ (tyrosine 3-monooxygenase/tryptophan 5-monooxygenase activation protein theta)
